# positive regulation of alpha-beta T cell differentiation

Organism: Canis lupus familiaris
Source: Gene Ontology annotations
Aspect: biological process
Evidence codes: IEA electronic annotation

Any process that activates or increases the frequency, rate or extent of alpha-beta T cell differentiation.

Genes annotated directly (3):
- GLI3 (GLI family zinc finger 3): involved in, IEA
- IHH (Indian hedgehog signaling molecule): involved in, IEA
- NKAP (NFKB activating protein): involved in, IEA

Further genes annotated to more specific terms (12):
- ANXA1 (annexin A1)
- AP3B1 (adaptor related protein complex 3 subunit beta 1)
- BRD2 (bromodomain containing 2)
- EP300 (E1A binding protein p300)
- IL23A (interleukin 23 subunit alpha)
- MALT1 (MALT1 paracaspase)
- NFKBIZ (NFKB inhibitor zeta)
- PRKCZ (protein kinase C zeta)
- RARA (retinoic acid receptor alpha)
- SOCS5 (suppressor of cytokine signaling 5)
- ZBTB16 (zinc finger and BTB domain containing 16)
- ZBTB7B (zinc finger and BTB domain containing 7B)

Identifier: GO:0046638
Synonyms: positive regulation of alpha-beta T lymphocyte differentiation; positive regulation of alpha-beta T-cell differentiation; positive regulation of alpha-beta T-lymphocyte differentiation; up regulation of alpha-beta T cell differentiation; up-regulation of alpha-beta T cell differentiation; upregulation of alpha-beta T cell differentiation
Parent terms: is a positive regulation of T cell differentiation; is a positive regulation of alpha-beta T cell activation; is a regulation of alpha-beta T cell differentiation
Regulates: positively regulates alpha-beta T cell differentiation
Child terms with annotated genes: positive regulation of CD4-positive, alpha-beta T cell differentiation (11); positive regulation of NK T cell differentiation (1)
